Organism: Homo sapiens
Source: Harmonizome dataset DisGeNET Gene-Disease Associations
Set type: disease
Association: gene-disease associations curated from genetic association studies
Measurement: genetic association by data aggregation from genome-wide association and other genetic association studies

Genes (198):
MSTN, NOS3, AQP2, ADRA2B, MOV10L1, MMRN1, EDNRB, NANOS2, RYR2, DNAH8, UGT1A1, SLC33A1, SLC5A2, EDN1, MPRIP, PNPLA2, HMGCR, DCD, CRP, NME3, CXCR4, SMAD3, LPA, ATM, MME,
LGALS3, EDNRA, MMP9, LPAR2, CD14, ADRB2, ADORA2A, RARRES2, ADORA2B, NFE2L2, AMPD1, RIPK1, CST3, NHS, CTSK, CHRM3, TGFB1, NFKB1, DDAH1, POMC, PON1, ZFP90, IL33, COX8A, IGF1,
TSPO, VEGFD, PROC, PPARA, OPRM1, TP53, SIRT1, IL17A, HNMT, TSPAN31, MARCKSL1, FGF23, CHGA, MLKL, CLU, LGALS3BP, FSTL1, NPR2, PRIMA1, ADM, RELA, MUC2, PTBP1, MMP2, DNAAF1,
ACTN3, CYP2D6, SLC6A2, NRG1, SRRM2, ALB, MAK16, S100B, CD34, RALBP1, FSD1, IL6ST, ERBB2, HMOX1, PIF1, VWF, HAMP, BCL2, CSRP3, CASR, ABO, LCN2, GRK2, FSD1L, BAX,
CALR, HSPB1, APOA1, ADORA1, B2M, RBM20, HDC, GPR17, ADA, ACKR3, HSPB2, NR3C2, IL11, GJA1, PPP1R2C, SCN10A, LIMK1, IL6, CTNNB1, LRPPRC, ADRA1A, KCNE1, CXCL12, ADIPOQ, ACE,
TIMP4, NPPB, GABPA, CHAMP1, ROS1, ATP2A2, HSPA1B, ADM2, VDR, NT5C2, CALCR, IL34, REN, IFNG, ACE2, AGT, SSTR4, MAPK8, MECP2, GDF15, RBMS3, ADRB1, RHO, PNMT, PPARGC1A,
CRHR2, GPR42, SMPD1, TRIM55, HSPB3, PNO1, VSIG4, DECR1, UQCRFS1, TBPL1, VEGFA, TNF, NOS1AP, NOS2, SLC6A8, NANS, CASP8AP2, IL37, CXCR6, TRIM63, XDH, AGTR1, HDAC9, BRS3, CRYGC,
AGXT2, PLEKHO1, ADIPOR2, KLF13, DDAH2, RAPGEF5, PENK, LEPR, RIPK3, LOX, SOD2, DPP4, BSG, AHSG, MUC16, SFTPB, CCL2, TERF2, EPO, IRS1, MYOG, DKK3, CYP11B2

Gene set: Chronic Heart Failure
disease cluster belonging to disease group cardiovascular (Genetic Association Database)
Link: https://www.disgenet.org/browser/0/1/0/C0264716
